Organism: Homo sapiens
Source: miEAA, miRPathDB Reactome mature

microRNAs (24):
hsa-miR-184, hsa-miR-100-5p, hsa-miR-519a-5p, hsa-miR-520c-5p, hsa-miR-522-5p, hsa-miR-523-5p, hsa-miR-518e-5p, hsa-miR-548au-3p, hsa-miR-488-5p, hsa-miR-518d-5p, hsa-miR-92a-3p, hsa-miR-651-3p, hsa-miR-331-3p, hsa-miR-519c-5p, hsa-miR-126-3p, hsa-miR-518f-5p, hsa-miR-599, hsa-miR-6716-5p, hsa-miR-653-5p, hsa-miR-519b-5p, hsa-miR-2054, hsa-miR-493-3p, hsa-miR-324-5p, hsa-miR-3161

microRNA set: Downstream signaling events of B Cell Receptor (BCR)
